Pathway: guanine and guanosine salvage
Species: Homo sapiens
Database: HumanCyc, ConsensusPathDB

Genes (2):
HPRT1, PNP
